BDNF/NT-3 growth factors receptor (TrkB)
Therapeutic Target Database, successful target

Gene: NTRK2
Synonyms: Tropomyosin-related kinase B; TrkB tyrosine kinase; Trk-B; TRKB; Neurotrophic tyrosine kinase receptor type 2; GP145-TrkB
Class: Kinase
EC number: EC 2.7.10.1
Function: Receptor for BDNF/brain-derived neurotrophic factor and NTF4/neurotrophin-4. Alternatively can also bind NTF3/neurotrophin-3 which is less efficient in activating the receptor but regulates neuron survival through NTRK2. Upon ligand-binding, undergoes homodimerization, autophosphorylation and activation. Recruits, phosphorylates and/or activates several downstream effectors including SHC1, FRS2, SH2B1, SH2B2 and PLCG1 that regulate distinct overlapping signaling cascades. Through SHC1, FRS2, SH2B1, SH2B2 activates the GRB2-Ras-MAPK cascade that regulates for instance neuronal differentiation including neurite outgrowth. Through the same effectors controls the Ras-PI3 kinase-AKT1 signaling cascade that mainly regulates growth and survival. Through PLCG1 and the downstream protein kinase C-regulated pathways controls synaptic plasticity. Thereby, plays a role in learning and memory by regulating both short term synaptic function and long-term potentiation. PLCG1 also leads to NF-Kappa-B activation and the transcription of genes involved in cell survival. Hence, it is able to suppress anoikis, the apoptosis resulting from loss of cell-matrix interactions. May also play a role in neutrophin-dependent calcium signaling in glial cells and mediate communication between neurons and glia. Receptor tyrosine kinase involved in the development and the maturation of the central and the peripheral nervous systems through regulation of neuron survival, proliferation, migration, differentiation, and synapse formation and plasticity.

Drugs by highest clinical status
Approved: Larotrectinib (inhibitor); Entrectinib (inhibitor)
Phase 1/2: MK-2461 (inhibitor)
Patented: Macrocycle derivative 13 (inhibitor); Cyclopenta[d]pyrimidine derivative 1 (inhibitor); PMID28270021-Compound-WO2016054807Example1 (inhibitor); PMID28270010-Compound-Figure24-b (inhibitor); Pyrrolo[2,3-d]pyrimidine derivative 4 (inhibitor); 3-amino-5-benzyl-substituted indazole derivative 1 (inhibitor); PMID28270010-Compound-Figure5-1 (inhibitor); PMID28270021-Compound-WO2015042088Example4 (inhibitor); PMID28270010-Compound-Figure5-2 (inhibitor); PMID28270010-Compound-Figure5-3 (inhibitor); Azaindazole amide derivative 1 (inhibitor)
Investigative: TrkB NAM (modulator); GNF-5837 (inhibitor); AZD1332 (inhibitor); PMID24432909C8e (inhibitor)
